PD140126
Homo sapiens, Probes & Drugs

Targets (8):
- CTSB (cathepsin B): covalent; biochemical pActivity 6.8
- CTSC (cathepsin C): covalent
- CTSF (cathepsin F): covalent
- CTSH (cathepsin H): covalent
- CTSK (cathepsin K): covalent
- CTSL (cathepsin L): covalent; biochemical pActivity 5.24
- CTSS (cathepsin S): covalent; biochemical pActivity 5.34
- CTSV (cathepsin V): covalent
